Compound: Lapatinib ditosylate hydrate
Species: Homo sapiens
Database: DSigDB
Evidence: approved drug, PubChem bioassay activity

Targets (2):
- EGFR (epidermal growth factor receptor)
- ERBB2 (erb-b2 receptor tyrosine kinase 2)
